TG(18:1(9Z)/18:1(9Z)/18:3(9Z,12Z,15Z))[iso3]
Homo sapiens, Harmonizome dataset HMDB Metabolites of Enzymes

Link: http://www.hmdb.ca/metabolites/HMDB10460
Set type: metabolite
Association: protein-metabolite associations by manual literature curation
Measurement: association by literature curation

Genes (26):
APOC2, CEL, CES1, DGAT1, DGAT2, GPAT3, LIPC, LIPE, LIPF, LIPG, LPL, MGLL, MOGAT1, MOGAT2, MOGAT3, MTTP, P4HB, PLB1, PLIN4, PNLIP, PNLIPRP1, PNLIPRP2, PNLIPRP3, PNPLA2, PNPLA3,
PNPLA4
